# leukocyte adhesion deficiency 1

Organism: Rattus norvegicus
Source: Rat Genome Database disease ontology annotations
Evidence codes: ISO sequence orthology; ISS sequence or structural similarity

A leukocyte adhesion deficiency that has material basis in mutation of the ITGB2 gene on chromosome 21q22.3.

Genes annotated directly (2):
- Fermt3 (FERM domain containing kindlin 3): ISO PMID:19064721
- Itgb2 (integrin subunit beta 2): ISO from CTD; ISO from OMIM; ISO from ClinVar PMID:11703376; 1 more | susceptibility, ISO PMID:20549317

Identifier: DOID:0110910
Synonyms: LAD; LAD1; leukocyte adhesion deficiency type 1; leukocyte adhesion deficiency, type I; LFA1 immunodeficiency; lymphocyte function-associated antigen 1 immunodeficiency
Parent terms: is a leukocyte adhesion deficiency
